GO0004438 phosphatidylinositol 3 phosphatase activity
Rattus norvegicus, miEAA, miRWalk GO mature

microRNAs (3):
- rno-miR-132-3p
- rno-miR-21-5p
- rno-miR-494-3p
